Organism: Homo sapiens
Source: Harmonizome dataset PFOCR Pathway Figure Associations 2023
Set type: pathway

Genes (10):
SOD2, FAS, MTOR, AFP, CD38, C5, BID, TCF4, AR, LPO

Set: PMC3116035__F3
A) Schematic outline of mitochondrial and metabolic pathways connected to the PPP in hepatocytes (Pathway Figure Optical Character Recognition, )
Study: PMC3116035
Link: https://pfocr.wikipathways.org/figures/PMC3116035__F3.html
